microRNA set: olfactory receptor activity (GO:0004984)
Species: Mus musculus
Database: miEAA, GO Annotations indirect mature

microRNAs (25):
mmu-miR-1199-5p, mmu-miR-128-3p, mmu-miR-188-5p, mmu-miR-1894-5p, mmu-miR-1949, mmu-miR-205-5p, mmu-miR-3082-5p, mmu-miR-328-3p, mmu-miR-331-3p, mmu-miR-3572-3p, mmu-miR-381-3p, mmu-miR-466f-3p, mmu-miR-466q, mmu-miR-467f, mmu-miR-486a-5p, mmu-miR-486b-5p, mmu-miR-539-3p, mmu-miR-669c-3p, mmu-miR-669f-3p, mmu-miR-693-5p, mmu-miR-694, mmu-miR-7013-3p, mmu-miR-7056-5p, mmu-miR-712-5p, mmu-miR-7663-3p
